Upper limb peromelia
Homo sapiens, Human Phenotype Ontology gene annotations

Peromelia affecting only the upper limbs. That is, the distal parts of the arm are missing leading to stump formation.

Identifier: HP:0009814
Parent terms: is a Aplasia/hypoplasia involving bones of the upper limbs; is a Peromelia

Genes with this phenotype in their diseases (1):
- CDH11 (cadherin 11): Branchioskeletogenital syndrome (ORPHA:1299, very rare)
